# DG(22:4(7Z,10Z,13Z,16Z)/22:5(7Z,10Z,13Z,16Z,19Z)/0:0)

Organism: Homo sapiens
Source: Harmonizome dataset HMDB Metabolites of Enzymes
Set type: metabolite
Association: protein-metabolite associations by manual literature curation
Measurement: association by literature curation

Genes (120):
PLCH1 CDC42BPB MYO9A VAV2 DGAT2 PLPP1 RASGRP2 CDC42BPG PCYT1A CHN2 PLCB1 CIT DGKK PRKCZ MYO9B UNC13B PLCZ1 RASSF1 KSR1 PLEKHM3 DAGLB DGAT1 MOGAT2 RASSF5 PNLIP
LIPF DGKH DGKA BRAF CDS1 LIPC PRKD2 DGKE SGMS2 PNPLA4 PITPNM1 TRPC7 ARHGAP45 SNTG1 PLCB2 STAC LIPE DGKG TRPC3 DGKI UNC13A PRKCI STAC3 AWAT1 KSR2
RASGRP3 STAC2 AWAT2 PNPLA3 PRKCB MOGAT1 PNLIPRP2 ARAF PNPLA2 PLCB3 RAF1 CHPT1 RACGAP1 VAV1 CDC42BPA PLCD4 ARHGEF2 PRKCQ PRKCD PLPP3 PLCG1 PGS1 PLPP2 DGKQ PLCD3
PLCB4 PRKCE CHN1 GMIP ARHGEF28 CEL RAPGEF2 PLCH2 VAV3 RASGRP1 PLCG2 ROCK1 DGKD GAL3ST1 PRKCH DGKZ PRKCA LPL AKAP13 PRKD1 DGAT2L6 LIPG CDS2 ARHGAP29 MOGAT3
RASGRP4 PNLIPRP1 PRKD3 DEF8 PLCE1 PLCD1 CDIPT AGK TNS2 PLEKHM1P1 PRKCG PDZD8 DGKB ROCK2 DAGLA UNC13C PNLIPRP3 SGMS1 PLEKHM1 TRPC6

Link: http://www.hmdb.ca/metabolites/HMDB07700
